BDUR
Caenorhabditis elegans, WormBase anatomy annotations

Neuron, process runs along excretory canal and into ring, unique darkly staining synaptic vesicles

Identifier: WBbt:0003811
Parent terms: is a BDU; is a embryonic cell

Genes expressed here (46):
- mec-7 (Tubulin beta-1 chain): WBPaper00001829; WBPaper00002018 | enriched, WBPaper00061340
- cam-1 (Tyrosine-protein kinase receptor cam-1): WBPaper00003653; WBPaper00003851
- pdf-2 (Pigment dispersing factor homolog pdf-2): WBPaper00035124
- lgc-37 (Ligand-Gated ion Channel): WBPaper00050266
- kin-19 (Casein kinase I isoform alpha): WBPaper00037047
- ntr-1 (G-protein coupled receptors family 1 profile domain-containing protein;Nematocin receptor 1): WBPaper00041683
- poml-1 (PON (paraoxonase) and MEC-6 Like): WBPaper00049330 | enriched, WBPaper00061340
- hid-1 (Protein HID1): WBPaper00046959
- nlp-1 (Neuropeptide-like protein 1): WBPaper00004975
- sad-1 (Serine/threonine kinase SAD-1): WBPaper00057064 | enriched, WBPaper00061340
- pxf-1 (Rap guanine nucleotide exchange factor;Rap guanine nucleotide exchange factor 2): WBPaper00024891
- flp-12 (FMRF-Like Peptide): uncertain, WBPaper00024197
- unc-36 (Voltage-dependent calcium channel unc-36): WBPaper00027747
- nlp-15 (Neuropeptide-Like Protein): WBPaper00004975
- pkc-1 (Protein kinase C;Protein kinase C-like 1B): WBPaper00001919
- egl-21 (Carboxypeptidase E): WBPaper00005776
- ceh-14 (LIM/homeobox protein ceh-14): WBPaper00003981; WBPaper00042307; WBPaper00060123
- pag-3 (Zinc finger protein GFI1 homolog pag-3): WBPaper00002800; WBPaper00005229 | enriched, WBPaper00061340
- gab-1 (Gamma-aminobutyric acid receptor subunit beta): WBPaper00050266
- gcy-35 (Guanylate cyclase domain-containing protein;Soluble guanylate cyclase gcy-35): WBPaper00024211
- hlh-14 (Helix-loop-helix protein 14): WBPaper00039776
- srab-12 (Serpentine Receptor, class AB (class A-like)): WBPaper00024667
- inx-7 (Innexin;Innexin-7): WBPaper00034741
- ahr-1 (Aryl hydrocarbon receptor protein 1): WBPaper00013450 | enriched, WBPaper00061340
- rhgf-2 (DH domain-containing protein): WBPaper00040835 | enriched, WBPaper00061340
- ceh-20 (Homeobox protein ceh-20): WBPaper00025016; WBPaper00060123
- dop-5 (G-protein coupled receptors family 1 profile domain-containing protein): WBPaper00050525
- unc-86 (Transcription factor unc-86): WBPaper00001357; WBPaper00060123; WBPaper00060815 | enriched, WBPaper00061340
- lin-41 (Protein lin-41): WBPaper00061922
- unc-62 (Homeobox protein unc-62): WBPaper00060123 | enriched, WBPaper00061340
- ser-2 (G-protein coupled receptors family 1 profile domain-containing protein;Tyramine receptor Ser-2): WBPaper00006180; WBPaper00024620
- goa-1 (Guanine nucleotide-binding protein G(o) subunit alpha): WBPaper00002141
- unc-9 (Innexin;Innexin unc-9): WBPaper00034741
- lin-14 (Protein lin-14): WBPaper00001137; WBPaper00001468
- chdp-1 (Calponin homology domain-containing protein): WBPaper00049835 | enriched, WBPaper00061340
- unc-69 (Short coiled-coil protein;Short coiled-coil protein homolog): WBPaper00027646
- npr-4 (G-protein coupled receptors family 1 profile domain-containing protein): WBPaper00033064
- glr-8 (Ionotropic glutamate receptor L-glutamate and glycine-binding domain-containing protein): WBPaper00004567; WBPaper00060815
- slt-1 (Slit homolog 1 protein): WBPaper00004900
- zag-1 (Zinc finger E-box-binding homeobox protein zag-1): WBPaper00060123 | enriched, WBPaper00061340
- aex-6 (small monomeric GTPase): WBPaper00046959
- zig-3 (Zwei Ig domain protein zig-3): WBPaper00046959
- flp-10 (FMRF-Like Peptide): WBPaper00024197
- gpa-16 (Guanine nucleotide-binding protein alpha-16 subunit): WBPaper00003465
- unc-53 (Adapter protein unc-53;Calponin-homology (CH) domain-containing protein): WBPaper00005353
- aha-1 (Aryl hydrocarbon receptor nuclear translocator homolog): WBPaper00042557

Genes expressed here: WBPaper00053510 (4):
- srab-8 (Serpentine Receptor, class AB (Class A-like))
- sre-4 (Serpentine Receptor, class E (Epsilon))
- sri-1 (Serpentine Receptor, class H)
- srv-27 (G-protein coupled receptors family 1 profile domain-containing protein)

Genes expressed here: WBPaper00060123 (16):
- ceh-58 (Homeobox domain-containing protein)
- ceh-48 (One cut domain family member)
- ceh-30 (Homeobox protein ceh-30)
- ceh-38 (Homeobox protein ceh-38;One cut domain family member)
- ceh-82 (Homeobox domain-containing protein)
- ceh-74 (Homeobox domain-containing protein)
- ceh-100 (Homeobox domain-containing protein)
- ceh-18 (Homeobox protein ceh-18;POU domain protein)
- ceh-39 (Homeobox protein ceh-39)
- zfh-2 (Zinc Finger and Homeobox;Zinc finger homeobox protein 4;Zinc finger protein)
- ceh-44 (Homeobox protein cut-like ceh-44)
- ceh-21 (Homeobox protein ceh-21)
- ceh-88 (Homeobox domain-containing protein)
- ceh-41 (Homeobox domain-containing protein)
- ceh-43 (Homeobox domain-containing protein;Homeobox protein ceh-43)
- ceh-89 (Homeodomain-only protein)

Genes expressed here: enriched, WBPaper00061340 (289):
his-41, E03H12.9, lin-5, srn-1, glb-3, srh-246, mes-2, gpc-2, msra-1, ugt-50, chs-1, arc-1, C08G9.1, dos-1, pkd-2, his-38, F49C5.3, twk-29, R02F2.1, far-1, W08F4.3, vab-1, col-90, srxa-19, alr-1,
D1044.7, ddr-1, C01F1.6, C14A11.5, kdin-1, hrdl-1, F39B2.3, F54D11.3, R08F11.1, AH9.6, W07E6.5, cpin-1, F42A9.9, hmg-11, gcsh-1, uev-1, nlp-10, mec-12, C30F8.3, hsp-16.2, rabi-1, cog-1, sbt-1, F15G9.1, daf-25,
cct-4, calf-1, F09D12.2, B0507.9, Y5H2A.4, Y54G2A.26, nhr-175, klc-2, tba-1, F33A8.7, C04F12.7, pqn-71, his-72, W02C12.2, Y44A6C.2, T04F8.9, zim-1, F30F8.5, acdh-6, cutl-18, mec-14, cank-26, prkl-1, K06B4.4, gcy-37,
F59E12.6, Y34D9A.8, gldi-10, ZC8.6, ser-6, C14H10.3, sup-12, par-5, F52E10.4, ctsa-1.1, nssp-60, C02B8.12, fhod-1, kmo-1, F13E9.11, nssp-76, Y73F8A.5, fbxc-58, cyn-9, nhr-207, R02D5.1, clec-47, attf-4, nfki-1, ptp-3,
F38B6.6, hsp-70, jip-1, ssp-28, ZC21.10, Y44A6D.7, C52B9.10, trh-1, mec-2, R04B3.2, T04C12.9, cct-7, oma-1, F41C3.7, wrk-1, arr-1, ssq-1, Y44A6C.1, mec-10, lgc-52, vamp-8, lst-5, pup-2, D2005.6, hosl-1,
mec-6, dpy-30, cct-5, fpn-1.2, cct-1, ssp-9, K05B2.2, his-45, mec-15, efn-4, jkk-1, mec-4, ZK353.10, eva-1, C30G12.4, C54E10.6, col-44, cls-3, C46C11.3, F14D7.8, C03H5.6, magu-3, ric-19, Y92H12BR.2, T11F8.1,
C35C5.10, F54H12.8, gcy-34, srv-26, ora-1, T24F1.4, sra-11, F54F12.2, tol-1, sel-8, nssp-3, Y52D5A.2, K07F5.12, Y44A6B.3, hsf-1, plp-1, fbxa-210, K07D4.4, mec-18, F52G3.1, mec-8, T05B9.2, iglr-3, pgp-10, hsp-16.41,
C05D9.7, ZK265.7, nex-1, mbl-1, unc-24, cct-8, cmk-1, F53C11.5, Y51H4A.1, F45E12.6, M01H9.4, tbca-1, adbp-1, D2007.2, Y47A7.2, DY3.8, F38B7.3, prx-3, Y47D3A.20, lst-6, ebp-2, mtd-1, edc-3, nmtn-1, him-19,
C50F4.6, ssq-2, srz-59, gly-12, T28D9.1, R09H10.5, pqn-2, sqv-7, txdc-9, srv-25, srh-18, B0507.3, F43G9.13, mec-9, F58E2.5, Y57G11C.22, twk-35, cwn-2, marc-4, ZK666.8, cct-2, hinf-1, max-1, dlgr-1, C15C8.5,
D2005.3, unc-71, soem-1, frm-4, sms-2, T19D12.6, T25B2.3, F56F10.2, his-37, C56C10.9, chp-1, rtcb-1, ZK666.14, cest-32, F14H3.4, F44E2.10, tin-13, F21D12.3, nape-1, lntl-1, Y42H9AR.5, gpla-1, pes-1, C03A3.3, dma-1,
znf-598, fbxb-98, gly-5, zhp-4, abu-4, tsp-20, F59F5.5, F57A10.2, mcu-1, C06E7.4, plp-2, ZC84.7, pqn-25, F43C11.11, ada-2, nrde-2, Y54G11A.1, mec-1, acr-12, F53B1.3, rab-6.1, pfd-5, Y6B3B.7, mec-3, F35G2.3,
fbxa-167, mec-17, mrps-14, C17B7.9, nssp-65, ift-43, sdz-24, H20E11.3, nlp-48, C54G4.5, F54H5.2, nssp-41, fbxa-80, cct-6
